Organism: Homo sapiens
Source: Enrichr library Jensen TISSUES (part 2 of 2)
Set type: genes or proteins expressed in a tissue or cell type
Resource: http://tissues.jensenlab.org/

Genes, continued:
MSH6, MSL1, MSMO1, MSN, MSRA, MSRB1, MSRB2, MT-ND6, MT3, MT4, MTA1, MTARC1, MTARC2, MTCH1, MTCH2, MTDH, MTHFD1, MTHFS, MTIF3, MTMR2, MTMR4, MTMR6, MTMR9, MTOR, MTPN,
MTREX, MTRFR, MTSS1, MTSS2, MTX2, MUC19, MUC3A, MUM1, MUS81, MUTYH, MVP, MXI1, MXRA7, MXRA8, MYBL2, MYC, MYCBP2, MYCBPAP, MYCN, MYD88, MYDGF, MYG1, MYH10, MYH14, MYH7B,
MYH9, MYL10, MYL12A, MYL12B, MYL4, MYL6, MYL6B, MYO10, MYO16, MYO18A, MYO18B, MYO1D, MYO1F, MYO7B, MYO9A, MYO9B, MYRF, MYRIP, MYT1, MYT1L, N4BP2L2, NAA10, NAA16, NAA20, NAA50,
NAA60, NAAA, NAALADL2, NACC1, NAE1, NAGK, NAMPT, NAMPTP1, NANS, NAP1L1, NAP1L2, NAP1L3, NAP1L4, NAPA, NAPRT, NARF, NARS1, NASP, NAT16, NAT9, NAV2, NAV3, NAXD, NBEA, NBEAL1,
NBL1, NBR1, NCALD, NCAM1, NCAN, NCAPD3, NCAPG2, NCBP2, NCDN, NCF2, NCK2, NCKAP1, NCKIPSD, NCLN, NCOA1, NCOA4, NCOA7, NCOR1, NCOR2, NCSTN, NDE1, NDEL1, NDFIP1, NDN, NDRG1,
NDRG2, NDRG3, NDRG4, NDST1, NDUFA1, NDUFA10, NDUFA11, NDUFA12, NDUFA13, NDUFA2, NDUFA5, NDUFA8, NDUFA9, NDUFAB1, NDUFAF3, NDUFAF5, NDUFB1, NDUFB10, NDUFB11, NDUFB2, NDUFB3, NDUFB4, NDUFB5, NDUFB6, NDUFB7,
NDUFB8, NDUFB9, NDUFC1, NDUFC2, NDUFS2, NDUFS3, NDUFS4, NDUFS5, NDUFS6, NDUFS8, NDUFV1, NDUFV2, NEBL, NECAB1, NECAB3, NECAP1, NECTIN2, NECTIN3, NEDD1, NEDD4L, NEDD8, NEFM, NEIL1, NEK7, NELFB,
NELL2, NES, NETO2, NEUROD2, NEUROD6, NEXN, NFAM1, NFASC, NFATC4, NFE2L1, NFE2L2, NFIB, NFIC, NFIL3, NFKBIA, NFU1, NFYB, NGLY1, NGRN, NHERF1, NHP2, NIBAN2, NICN1, NIFK, NINL,
NIPA2, NIPAL1, NIPSNAP1, NIPSNAP2, NISCH, NIT1, NKAIN1, NKAP, NKIRAS2, NKTR, NLGN1, NLGN4X, NLRP1, NLRX1, NMB, NME1-NME2, NME4, NME7, NMNAT2, NNAT, NOAZFP, NOB1, NOL11, NOL12, NOL3,
NOL4L, NOL6, NOL7, NOL9, NOLC1, NOM1, NOMO1, NONO, NOP10, NOP2, NOP53, NOP56, NOS1AP, NOSIP, NOTCH2, NOTCH2NLA, NOTCH3, NOTCH4, NOVA1, NOVA2, NPAS3, NPDC1, NPEPL1, NPEPPS, NPHP3,
NPLOC4, NPM1, NPPA, NPR1, NPRL2, NPTX1, NPTXR, NPY, NPY1R, NR2C2, NR2F1, NR2F2, NR4A2, NRBP1, NRBP2, NRCAM, NRDC, NREP, NRGN, NRIP1, NRK, NRN1, NRSN2, NRXN1, NRXN2,
NSA2, NSD2, NSF, NSFL1C, NSG2, NSMCE4A, NSMF, NSRP1, NT5C, NT5C1B, NT5C2, NT5C3B, NTAN1, NTRK2, NTRK3, NUAK1, NUBP2, NUBPL, NUCB1, NUCB2, NUCKS1, NUCLEOLIN, NUDCD1, NUDT1, NUDT11,
NUDT12, NUDT3, NUDT4, NUDT9, NUF2, NUMBL, NUP153, NUP210L, NUP43, NUP50, NUP58, NUP93, NUTF2, NUTM2F, NXF1, NXN, NXPE1, NXPH3, NXPH4, NYAP2, OAS3, OAT, OAZ1, OAZ2, OCA2,
OCIAD1, OCSTAMP, ODC1, OFD1, OGA, OGFR, OGT, OLA1, OLFM1, OMG, OPCML, OPTN, OR10G7, OR52K1, OR5T3, ORAI3, ORC4, OS9, OSBP, OSBPL1A, OSBPL8, OTUD4, OTUD6B, OVOL3, OXA1L,
OXCT1, P2RY6, P4HA1, P4HB, P4HTM, PA2G4, PABPC4, PACS1, PACS2, PACSIN2, PADI1, PAFAH1B1, PAFAH1B3, PAGE3, PAIP1, PAK2, PAK3, PAK4, PAK5, PAK6, PALLD, PALM, PALM2AKAP2, PAM, PAM16,
PAN3, PANK2, PANK3, PAPOLA, PAPOLG, PAPSS1, PAQR4, PAQR6, PARK7, PARL, PARP1, PARP10, PARP2, PARP8, PATJ, PAXBP1, PBRM1, PBX1, PBXIP1, PCBP1, PCBP2, PCBP4, PCDH10, PCDH11X, PCDH12,
PCDH8, PCDH9, PCDHAC2, PCDHGC4, PCF11, PCGF3, PCID2, PCLO, PCM1, PCMT1, PCMTD2, PCNA, PCNP, PCNX4, PCP4, PCSK1N, PCSK2, PCSK9, PDAP1, PDCD10, PDCD4, PDCD6, PDCD6IP, PDCL2, PDCL3,
PDE12, PDE2A, PDE4B, PDE4DIP, PDE6D, PDGFC, PDGFRA, PDHA1, PDHB, PDIA3, PDIA4, PDIA5, PDIA6, PDLIM1, PDS5A, PDSS1, PDXDC1, PDXK, PDZD2, PDZD4, PDZD9, PDZRN3, PEA15, PEBP1, PEF1,
PEG10, PEG3, PELI1, PELP1, PENK, PEPD, PER1, PER3, PEX5, PFDN2, PFDN4, PFDN5, PFDN6, PFKFB3, PFKFB4, PFKL, PFKM, PFKP, PFN1, PFN2, PGAM1, PGAM4, PGAP2, PGAP4, PGBD2,
PGBD5, PGD, PGK1, PGLS, PGM1, PGM2, PGM2L1, PGRMC1, PGRMC2, PHACTR1, PHB1, PHB2, PHC1, PHF1, PHF20, PHF21A, PHF24, PHF6, PHIP, PHKB, PHLDB1, PHLDB2, PHPT1, PHYHIP, PI4KA,
PI4KB, PIANP, PICALM, PID1, PIGK, PIGO, PIGR, PIGT, PIH1D1, PIK3C2A, PIK3C2B, PIK3R1, PIK3R2, PIKFYVE, PILRB, PIM2, PINK1, PIP, PIP4K2A, PIP4K2B, PIP4K2C, PIP5K1C, PIPOX, PISD, PITHD1,
PITPNA, PITPNB, PITPNC1, PITPNM1, PIWIL4, PJA1, PJA2, PJVK, PKD1, PKHD1L1, PKIA, PKIG, PKM, PLA2G2C, PLAAT4, PLAUR, PLCB1, PLCD1, PLCD3, PLCXD1, PLD2, PLD3, PLD5, PLEC, PLEK2,
PLEKHA5, PLEKHA7, PLEKHB1, PLEKHB2, PLEKHG5, PLEKHG6, PLEKHH2, PLEKHJ1, PLEKHM2, PLEKHO1, PLEKHO2, PLIN3, PLK2, PLOD1, PLOD3, PLP1, PLP2, PLPP1, PLPP3, PLPP7, PLPPR1, PLPPR2, PLPPR4, PLPPR5, PLS3,
PLTP, PLXNA1, PLXNB2, PLXND1, PMM1, PMP2, PMP22, PMPCB, PMS1, PNISR, PNKD, PNKP, PNMA1, PNMA2, PNMA8A, PNN, PNPLA6, PNPO, PNPT1, PNRC1, PNRC2, POC1B, POFUT3, POGK, POGZ,
POLB, POLD1, POLDIP3, POLE3, POLG, POLR1D, POLR2A, POLR2B, POLR2C, POLR2F, POLR2G, POLR2H, POLR2J, POLR2K, POLR2L, POLR3E, POLR3H, POM121, POM121C, POMGNT1, POMP, PON2, POTEF, POU3F2, POU6F2,
PP2D1, PPA1, PPA2, PPCS, PPFIA2, PPHLN1, PPIB, PPIG, PPIH, PPIL3, PPIL4, PPIP5K2, PPM1A, PPM1B, PPM1G, PPM1K, PPME1, PPOX, PPP1CB, PPP1CC, PPP1R10, PPP1R11, PPP1R12A, PPP1R13B, PPP1R14A,
PPP1R14C, PPP1R1A, PPP1R3B, PPP1R3C, PPP1R7, PPP1R8, PPP2CA, PPP2CB, PPP2R1A, PPP2R2B, PPP2R2C, PPP2R5A, PPP2R5B, PPP2R5C, PPP2R5D, PPP2R5E, PPP3CA, PPP3CB, PPP4R1, PPP4R3A, PPP4R3B, PPP6C, PPP6R1, PPP6R2, PPP6R3,
PPT1, PPT2, PRADC1, PRAF2, PRAM1, PRCC, PRCP, PRDM11, PRDM15, PRDM2, PRDM4, PRDX1, PRDX2, PRDX3, PRDX4, PRDX5, PRDX6, PRELID1, PREPL, PRICKLE1, PRICKLE2, PRICKLE4, PRKACA, PRKACB, PRKAG1,
PRKAR1A, PRKAR1B, PRKAR2A, PRKAR2B, PRKCA, PRKCB, PRKCI, PRKCQ, PRKCSH, PRKG1, PRKRA, PRKRIP1, PRMT1, PRMT2, PRMT5, PRMT9, PRNP, PROM1, PROSER2, PRPF19, PRPF3, PRPF38A, PRPF39, PRPF40A, PRPF6,
PRPF8, PRPS1, PRPS2, PRPSAP1, PRPSAP2, PRR12, PRR13, PRR14, PRR4, PRR7, PRRC2B, PRRC2C, PRRT3, PRRX2, PRSS12, PRSS23, PRSS48, PRSS54, PRTFDC1, PRUNE1, PRXL2B, PSAP, PSD2, PSD3, PSD4,
PSENEN, PSIP1, PSMA1, PSMA2, PSMA3, PSMA4, PSMA5, PSMA6, PSMA7, PSMB1, PSMB2, PSMB3, PSMB4, PSMB5, PSMB6, PSMB7, PSMC1, PSMC2, PSMC3, PSMC4, PSMC5, PSMC6, PSMD1, PSMD10, PSMD11,
PSMD13, PSMD14, PSMD2, PSMD3, PSMD4, PSMD6, PSMD7, PSMD8, PSME1, PSME2, PSME3IP1, PSMF1, PSMG1, PSMG2, PSTK, PTBP2, PTCHD3, PTDSS1, PTGES3, PTGR1, PTK2, PTOV1, PTP4A1, PTP4A2, PTPN11,
PTPN12, PTPN13, PTPN18, PTPN2, PTPN6, PTPRA, PTPRD, PTPRF, PTPRK, PTPRN2, PTPRO, PTPRZ1, PTRH2, PTRHD1, PTS, PTTG1IP, PTX3, PUF60, PUM1, PUM2, PUS7, PWP1, PXDC1, PYCR1, PYGO1,
PYM1, QARS, QDPR, QKI, QNG1, QRICH1, QSOX1, R3HCC1, R3HDM1, R3HDM2, R3HDM4, RAB10, RAB11A, RAB11FIP5, RAB13, RAB14, RAB15, RAB1A, RAB1B, RAB22A, RAB23, RAB2A, RAB2B, RAB31, RAB35,
RAB3A, RAB3GAP1, RAB3GAP2, RAB3IL1, RAB40B, RAB4A, RAB4BP, RAB5A, RAB5C, RAB6A, RAB6B, RAB6C, RAB7A, RAB8A, RAB9A, RABAC1, RABEPK, RABGAP1, RABGAP1L, RABGGTB, RABL2A, RABL3, RABL6, RAC1, RACK1,
RAD21, RAD23B, RAD52, RAD54L, RAD9A, RAF1, RALB, RALBP1, RALGAPB, RALGDS, RALGPS1, RALY, RALYL, RAMP1, RAN, RANBP1, RANBP6, RANBP9, RANGAP1, RAP1A, RAP1B, RAP1GAP, RAP1GAP2, RAP1GDS1, RAP2A,
RAPGEF2, RAPGEF3, RAPGEF5, RARRES2, RARS2, RASA1, RASA4, RASAL3, RASEF, RASGRP2, RASL10A, RASL11B, RASSF2, RB1CC1, RBBP4, RBBP7, RBBP8NL, RBFOX1, RBFOX2, RBIS, RBL2, RBM10, RBM14, RBM17, RBM22,
RBM23, RBM25, RBM26, RBM3, RBM34, RBM38, RBM39, RBM42, RBM5, RBM6, RBM7, RBM8A, RBMS1, RBMX2, RBMXL3, RBPJ, RCAN1, RCBTB1, RCBTB2, RCC1L, RCHY1, RCN1, RCN2, RCOR1, RCOR2,
RCSD1, RDH11, RDX, REC114, REEP1, REEP2, REEP3, REEP4, REEP5, REG3G, RELA, RELN, REM1, REPIN1, RER1, RERE, RERG, RETREG1, RETREG2, RETREG3, RETSAT, REV1, REV3L, REXO2, RFK,
RFPL1, RFTN1, RFTN2, RFX5, RGCC, RGL1, RGMA, RGMB, RGS1, RGS18, RGS2, RGS22, RGS5, RGS6, RGS7, RHBDD3, RHCE, RHD, RHEB, RHNO1, RHOA, RHOB, RHOBTB1, RHOC, RHOQ,
RHOT1, RIBC1, RICTOR, RIDA, RIGI, RIMBP2, RIMS1, RIMS3, RING1, RIOK3, RIPOR1, RIPOR2, RIPOR3, RIT2, RMDN3, RNASE1, RNASEK-C17orf49, RND3, RNF10, RNF103, RNF11, RNF111, RNF114, RNF115, RNF126,
RNF13, RNF130, RNF135, RNF138, RNF144A, RNF167, RNF187, RNF19B, RNF31, RNF38, RNF4, RNF41, RNF44, RNF5, RNF7, RNH1, RNMT, RNPEP, RNPEPL1, RNPS1, RO60, ROBO1, ROBO2, ROCK1, ROGDI,
ROMO1, RPA3, RPAIN, RPF2, RPL10, RPL10A, RPL11, RPL14, RPL15, RPL17-C18orf32, RPL18, RPL18A, RPL19, RPL21, RPL22, RPL23, RPL24, RPL26L1, RPL27, RPL27A, RPL28, RPL30, RPL32, RPL34, RPL35,
RPL35A, RPL36A, RPL36AL, RPL37, RPL37A, RPL38, RPL39, RPL4, RPL41, RPL5, RPL6, RPL8, RPL9, RPLP0, RPLP1, RPLP2, RPN1, RPN2, RPP30, RPRD2, RPRM, RPS10, RPS11, RPS13, RPS14,
RPS15, RPS15A, RPS16, RPS17, RPS18, RPS19, RPS19BP1, RPS20, RPS21, RPS23, RPS24, RPS25, RPS26, RPS27A, RPS27L, RPS28, RPS29, RPS3, RPS3A, RPS4X, RPS4Y1, RPS5, RPS6, RPS6KA1, RPS6KA2,
RPS7, RPS8, RPS9, RPUSD3, RRAGA, RRAGC, RRAGD, RRBP1, RRP1, RRS1, RSAD1, RSBN1, RSF1, RSL1D1, RSL24D1, RSPH1, RSPH10B, RSPH10B2, RSPH4A, RSPH6A, RSPO2, RSRC2, RSRP1, RTBDN, RTCB,
RTF1, RTKN, RTL6, RTN1, RTN2, RTN3, RTN4, RTRAF, RUBCN, RUFY3, RUNDC3A, RUNX1T1, RUSC1, RUSC2, RUVBL1, RWDD1, RXRA, RXRB, RYBP, RYK, S100A10, S100A13, S100A5, SAA1, SACK1A,
SACK1B, SACM1L, SACS, SAE1, SAFB, SAFB2, SALL2, SAMD10, SAMD11, SAMD14, SAMD9, SAMM50, SANBR, SAP18, SAPCD1, SAR1A, SARAF, SARNP, SARS1, SART1, SART3, SASH3, SAT1, SATB1, SATB2,
SATL1, SBF1, SBF2, SBNO1, SBNO2, SC5D, SCAF1, SCAF11, SCAMP2, SCAMP3, SCAMP5, SCAND3, SCAP, SCD, SCFD1, SCG2, SCG3, SCG5, SCGB1C1, SCLT1, SCN10A, SCN1A, SCN1B, SCN2A, SCN3A,
SCN3B, SCNM1, SCNN1A, SCO2, SCOC, SCP2, SCPEP1, SCRG1, SCRN1, SCRN3, SCYL1, SCYL2, SDC3, SDCBP, SDF4, SDHAF1, SDHAF4, SDHB, SDHC, SDHD, SDR39U1, SEC11A, SEC11C, SEC13, SEC14L1,
SEC16A, SEC16B, SEC23A, SEC24A, SEC24B, SEC24C, SEC31A, SEC61B, SEC61G, SEC62, SEC63, SECISBP2, SECISBP2L, SEH1L, SEL1L, SEL1L3, SELENOF, SELENOK, SELENOT, SELENOW, SEMA3C, SEMA3F, SEMA3G, SEMA4A, SEMA4C,
SEMA6A, SEPTIN10, SEPTIN11, SEPTIN2, SEPTIN5, SEPTIN6, SEPTIN7, SEPTIN9, SERBP1, SERF1A, SERF1B, SERHL2, SERINC1, SERINC3, SERINC5, SERP1, SERP2, SERPINA3, SERPINB12, SERPINB6, SERPINE2, SERPING1, SERPINI1, SERTAD1, SESN1,
SET, SETBP1, SETD1B, SETD2, SETD3, SETD5, SETD9, SETDB1, SEZ6L, SF1, SF3A1, SF3A3, SF3B1, SF3B2, SF3B3, SF3B5, SF3B6, SFPQ, SFSWAP, SFXN3, SFXN5, SGIP1, SGK1, SGSM2, SGSM3,
SH2B2, SH2B3, SH3BGRL, SH3BGRL3, SH3BP5, SH3GL1, SH3GL2, SH3GL3, SH3GLB1, SH3KBP1, SH3RF2, SH3YL1, SHANK2, SHANK3, SHARPIN, SHISA3, SHISA4, SHISA5, SHISAL1, SHKBP1, SHLD2, SHMT2, SHOC2, SHTN1, SIDT2,
SIK3, SINHCAF, SIPA1L2, SIPA1L3, SIRT2, SIRT3, SKA2, SKIC3, SKIC8, SKP1, SLA, SLAMF7, SLBP, SLC10A7, SLC11A2, SLC12A5, SLC12A7, SLC15A3, SLC15A4, SLC17A7, SLC17A8, SLC1A1, SLC1A3, SLC1A4, SLC1A5,
SLC20A1, SLC22A23, SLC22A9, SLC24A3, SLC24A4, SLC25A1, SLC25A14, SLC25A18, SLC25A22, SLC25A3, SLC25A36, SLC25A4, SLC25A44, SLC25A47, SLC25A5, SLC25A51, SLC25A6, SLC26A10P, SLC26A6, SLC26A7, SLC26A9, SLC28A1, SLC29A3, SLC2A1, SLC2A3,
SLC30A8, SLC30A9, SLC35A2, SLC35A5, SLC35B1, SLC35E2A, SLC35E2B, SLC37A3, SLC38A10, SLC38A11, SLC38A2, SLC39A1, SLC39A11, SLC39A13, SLC39A4, SLC39A6, SLC3A2, SLC43A3, SLC44A3, SLC49A4, SLC4A1, SLC4A1AP, SLC4A3, SLC50A1, SLC5A3,
SLC66A2, SLC6A1, SLC6A17, SLC6A8, SLC71A2, SLC75A1, SLC7A1, SLC7A5, SLC7A8, SLC8B1, SLC9A6, SLC9A7, SLCO1C1, SLCO4C1, SLCO6A1, SLF1, SLIRP, SLIT1, SLIT2, SLITRK5, SLK, SLN, SLTM, SMAP2, SMARCA1,
SMARCA2, SMARCA4, SMARCA5, SMARCAL1, SMARCB1, SMARCC2, SMARCD1, SMARCE1, SMDT1, SMG5, SMIM29, SMIM7, SMN1, SMOX, SMPD4, SMS, SMTNL2, SMYD2, SNAP25, SNAP29, SNAP91, SNAPC5, SNAPIN, SNCA, SND1,
SNF8, SNHG32, SNN, SNRK, SNRNP200, SNRNP27, SNRNP48, SNRNP70, SNRPA, SNRPA1, SNRPB, SNRPB2, SNRPC, SNRPD1, SNRPD2, SNRPD3, SNRPF, SNRPG, SNTA1, SNU13, SNUPN, SNW1, SNX1, SNX10, SNX22,
SNX25, SNX27, SNX32, SNX4, SNX5, SNX7, SOBP, SOCS3, SOD1, SOD2, SON, SORBS1, SORBS3, SORL1, SOS2, SOX11, SOX12, SOX4, SOX9, SP3, SP8, SPAG16, SPAG17, SPAG7, SPAG8,
SPAG9, SPANXD, SPARC, SPARCL1, SPAST, SPATA16, SPATA18, SPATA20, SPATA2L, SPATA31G1, SPATA9, SPATS2L, SPCS1, SPCS2, SPDYA, SPEN, SPG11, SPG21, SPG7, SPHAR, SPIN1, SPIN2B, SPINK4, SPINT2, SPMIP4,
SPMIP5, SPNS1, SPOCK1, SPON2, SPOP, SPP1, SPPL2A, SPRED1, SPRY2, SPRYD3, SPTAN1, SPTBN1, SPTBN4, SPTLC1, SPTLC3, SQLE, SQSTM1, SRD5A1, SREBF2, SREK1, SRFBP1, SRGAP2, SRGN, SRI, SRL,
SRM, SRP14, SRP19, SRP68, SRP72, SRP9, SRPK1, SRPK2, SRPK3, SRR, SRRD, SRRM1, SRRM2, SRRT, SRSF1, SRSF11, SRSF2, SRSF3, SRSF4, SRSF5, SRSF6, SRSF7, SRSF9, SS18L1, SS18L2,
SSB, SSBP1, SSBP2, SSH1, SSR1, SSR2, SSR4, SSRP1, SST, SSU72, ST13, ST14, ST3GAL5, ST6GAL1, ST8SIA6, STAB2, STAG2, STAMBP, STAP2, STARD3NL, STARD7, STAT3, STAT5B, STAU1, STEAP3,
STEEP1, STIP1, STK26, STK32B, STK32C, STK40, STMN1, STMN2, STMN4, STOML1, STOX1, STRA13, STRAP, STRN4, STUM, STX10, STX12, STX18, STX19, STX1A, STX7, STX8, STXBP1, SUB1, SUCLA2,
SUCLG1, SUCO, SUDS3, SUGCT, SUGP2, SUGT1, SULT1C3, SULT4A1, SUMF2, SUMO1, SUMO3, SUMO4, SUN1, SUN2, SUPT16H, SUPT5H, SUPV3L1, SUSD6, SUZ12, SV2A, SV2B, SYBU, SYCN, SYCP3, SYF2,
SYN1, SYNCRIP, SYNE1, SYNE2, SYNGR1, SYNGR3, SYNJ1, SYNPO, SYP, SYPL1, SYT1, SYT11, SYT13, SYT14, SYT4, SYVN1, SZRD1, TAB2, TAC1, TACC1, TACC2, TADA3, TAF11, TAF15, TAF1D,
TAF2, TAF6, TAF7, TAF9, TAFA4, TAGLN, TAGLN3, TALDO1, TAMALIN, TANK, TAOK1, TAP1, TAPBP, TARBP1, TARDBP, TARS1, TARS2, TARS3, TASOR, TATDN1, TATDN2, TAX1BP1, TBC1D10A, TBC1D14, TBC1D16,
TBC1D17, TBC1D2, TBC1D22B, TBC1D4, TBC1D5, TBC1D8, TBC1D8B, TBC1D9B, TBCA, TBCB, TBK1, TBKBP1, TBL1XR1, TBL2, TBPL1, TCAF1, TCEA1, TCEAL1, TCEAL2, TCEAL3, TCEAL4, TCEAL5, TCEAL7, TCEAL9, TCEANC2,
TCERG1, TCF12, TCF20, TCF25, TCF4, TCF7L1, TCP1, TCTN3, TDG, TDRD7, TDRD9, TEAD3, TECPR1, TECR, TECRL, TEDC1, TENM1, TENM4, TENT4A, TEPSIN, TERF1, TERF2, TERF2IP, TERT, TET2,
TET3, TEX2, TEX261, TEX35, TFAP4, TFDP1, TFDP2, TFE3, TFEB, TFF1, TFPT, TFRC, TGFBI, TGM7, TGOLN2, THAP11, THAP12, THAP4, THBS1, THOC2, THOC7, THRA, THY1, TIA1, TIAL1,
TIAM1, TIGD4, TIGD5, TIGD7, TIMM13, TIMM17A, TIMM17B, TIMM21, TIMM22, TIMM23B, TIMM8B, TIMM9, TIMMDC1, TIMP1, TIMP2, TIMP3, TINF2, TIPE3, TIRAP, TJP1, TKT, TLCD3B, TLE1, TLE2, TLE4,
TLE5, TLK1, TLK2, TLN1, TLN2, TM2D3, TM6SF1, TM6SF2, TM9SF2, TM9SF3, TM9SF4, TMA7, TMBIM6, TMCC2, TMCO1, TMED1, TMED10, TMED2, TMED3, TMED5, TMED9, TMEM108, TMEM109, TMEM115, TMEM117,
TMEM123, TMEM126B, TMEM128, TMEM130, TMEM131, TMEM134, TMEM147, TMEM14A, TMEM14B, TMEM150A, TMEM151B, TMEM163, TMEM165, TMEM176A, TMEM178A, TMEM18, TMEM183A, TMEM184B, TMEM184C, TMEM196, TMEM203, TMEM214, TMEM222, TMEM230, TMEM243,
TMEM245, TMEM25, TMEM254, TMEM263, TMEM268, TMEM35A, TMEM43, TMEM44, TMEM47, TMEM50B, TMEM53, TMEM54, TMEM59, TMEM59L, TMEM63B, TMEM68, TMEM70, TMEM87A, TMEM92, TMEM97, TMEM9B, TMF1, TMIE, TMOD1, TMPRSS11A,
TMPRSS15, TMSB10, TMSB15A, TMSB4X, TMSB4Y, TMT1A, TMTC1, TMTC3, TMUB1, TMX2, TMX3, TMX4, TNC, TNFRSF10B, TNFRSF12A, TNFRSF21, TNIK, TNIP2, TNK2, TNKS, TNKS2, TNPO1, TNPO2, TNPO3, TNRC6A,
TNS2, TOB1, TOLLIP, TOMM20, TOMM34, TOMM40, TOMM7, TOMM70, TOP1, TOP2B, TOPBP1, TOR1AIP2, TOR3A, TOX4, TP53BP1, TP53BP2, TP53I11, TP53INP2, TPD52L2, TPGS2, TPI1, TPM1, TPM4, TPMT, TPP1,
TPR, TPRKB, TPRN, TPT1, TRA2A, TRA2B, TRAF4, TRAF7, TRAK1, TRAK2, TRAM1, TRAPPC12, TRAPPC14, TRAPPC2, TRAPPC2L, TRAPPC3, TRAPPC4, TRAPPC8, TRIAP1, TRIB2, TRIM13, TRIM16, TRIM16L, TRIM2, TRIM27,
TRIM28, TRIM33, TRIM36, TRIM37, TRIM44, TRIM51, TRIM63, TRIM7, TRIM8, TRIM9, TRIO, TRIOBP, TRIP12, TRIP6, TRIR, TRMT61A, TRO, TRPC1, TRPV6, TRUB1, TSC1, TSC2, TSC22D1, TSC22D3, TSC22D4,
TSEN15, TSEN34, TSG101, TSGA10, TSKU, TSLIG3A, TSN, TSNAX, TSPAN13, TSPAN14, TSPAN3, TSPAN5, TSPAN7, TSPO, TSPOAP1, TSPYL1, TSPYL2, TSPYL4, TSPYL5, TSR3, TSSK3, TSTD2, TTBK1, TTC14, TTC19,
TTC23, TTC28, TTC3, TTC33, TTC9, TTI1, TTLL7, TTN, TTR, TTYH1, TTYH2, TUB, TUBA1A, TUBA4A, TUBB, TUBB4A, TUBB6, TUBG1, TUFM, TUSC2, TUT1, TUT4, TWF2, TXN, TXN2,
TXNDC11, TXNDC15, TXNDC17, TXNIP, TXNL1, TXNL4A, TXNL4B, TXNRD1, TYK2, TYRO3, TYW5, U2AF1, U2AF2, U2SURP, UAP1, UBA1, UBA2, UBA3, UBA52, UBA6, UBAC1, UBAP1, UBAP2, UBAP2L, UBB,
UBC, UBE2A, UBE2B, UBE2C, UBE2D2, UBE2D3, UBE2E1, UBE2E2, UBE2E3, UBE2F, UBE2G1, UBE2I, UBE2J1, UBE2L3, UBE2L6, UBE2M, UBE2N, UBE2O, UBE2Q1, UBE2Q2, UBE2QL1, UBE2S, UBE2V1, UBE2V2, UBE2Z,
UBE3A, UBE3D, UBE4A, UBE4B, UBL3, UBL4A, UBL5, UBL7, UBN1, UBP1, UBQLN1, UBQLN2, UBR1, UBR3, UBR5, UBR7, UBXN11, UBXN2B, UBXN4, UBXN6, UCHL1, UCMA, UFC1, UFD1, UFM1,
UFSP2, UGCG, UGGT2, UGP2, UHMK1, UHRF2, UIMC1, ULK2, ULK4, UNC119, UNC13A, UNC13C, UNC45A, UNC50, UNC80, UPF2, UPF3A, UPK3B, UQCR10, UQCR11, UQCRB, UQCRC1, UQCRC2, UQCRFS1, UQCRH,
UQCRQ, URM1, UROD, UROS, USB1, USE1, USO1, USP1, USP11, USP14, USP15, USP22, USP33, USP34, USP4, USP43, USP46, USP47, USP48, USP5, USP7, USP9X, USPL1, UTP14A, UTP14C,
UTP23, UTP6, UXT, VAMP2, VAMP3, VAMP4, VAMP7, VAPB, VASH1, VAT1L, VBP1, VCAM1, VCAN, VCP, VCY1B, VDAC1, VDAC2, VDAC3, VEGFA, VEZF1, VGF, VGLL4, VIM, VIRMA, VKORC1,
VMP1, VOPP1, VPS13C, VPS16, VPS26A, VPS26B, VPS28, VPS36, VPS37B, VPS37C, VPS39, VPS4A, VPS51, VPS52, VPS72, VSNL1, VSTM2L, VTI1A, VTI1B, VWA1, WAC, WARS1, WASF1, WASF2, WASF3,
WASHC2A, WBP11, WBP2, WDR1, WDR12, WDR13, WDR17, WDR19, WDR26, WDR41, WDR45, WDR45B, WDR47, WDR48, WDR55, WDR6, WDR7, WDR77, WDR82, WDR83, WDR83OS, WIPF2, WIPI2, WIZ, WLS,
WNK1, WNK2, WNK4, WNT10B, WNT3A, WSB1, WSB2, WTAP, WWC1, WWP1, XAGE2, XKR8, XPC, XPNPEP1, XPNPEP3, XPO1, XPO5, XPO6, XPO7, XPOT, XRCC1, XRCC5, XRCC6, YARS1, YBX1,
YBX3, YEATS2, YIPF2, YIPF3, YJU2B, YLPM1, YME1L1, YPEL1, YPEL5, YS003, YTHDC1, YTHDF1, YTHDF2, YWHAB, YWHAE, YWHAH, YWHAQ, YWHAZ, YY1, YY1AP1, ZBED1, ZBED10P, ZBED5, ZBTB18, ZBTB22,
ZBTB38, ZBTB4, ZBTB44, ZBTB9, ZC2HC1A, ZC3H11A, ZC3H14, ZC3H15, ZC3H4, ZC3H6, ZC3H7A, ZC3H7B, ZCCHC14, ZCCHC24, ZCCHC8, ZCCHC9, ZCRB1, ZDBF2, ZDHHC11, ZDHHC17, ZDHHC19, ZDHHC5, ZDHHC6, ZDHHC7, ZDHHC8,
ZEB2, ZFAND2B, ZFAND3, ZFAND4, ZFAND5, ZFAND6, ZFC3H1, ZFP36, ZFP36L1, ZFP36L2, ZFP64, ZFP69, ZFR, ZFYVE16, ZGRF1, ZIC1, ZIC2, ZIM3, ZMAT2, ZMIZ1, ZMIZ2, ZMPSTE24, ZMYM2, ZMYM3, ZMYM4,
ZMYND11, ZMYND8, ZNF146, ZNF181, ZNF189, ZNF207, ZNF212, ZNF230, ZNF236, ZNF248, ZNF28, ZNF280D, ZNF292, ZNF30, ZNF300, ZNF302, ZNF32, ZNF326, ZNF331, ZNF337, ZNF354C, ZNF384, ZNF385A, ZNF385B, ZNF410,
ZNF419, ZNF428, ZNF444, ZNF462, ZNF485, ZNF511, ZNF512B, ZNF521, ZNF526, ZNF532, ZNF546, ZNF554, ZNF562, ZNF563, ZNF565, ZNF574, ZNF579, ZNF581, ZNF594, ZNF595, ZNF605, ZNF607, ZNF609, ZNF624, ZNF629,
ZNF641, ZNF669, ZNF670, ZNF680, ZNF687, ZNF692, ZNF7, ZNF704, ZNF706, ZNF721, ZNF75A, ZNF75D, ZNF76, ZNF768, ZNF786, ZNF791, ZNF813, ZNF816, ZNF823, ZNF83, ZNF91, ZNFX1, ZNG1F, ZNHIT1, ZNHIT3,
ZNRF2, ZNRF4, ZRANB1, ZRANB2, ZSCAN18, ZSCAN22, ZSCAN29, ZSWIM5, ZSWIM8, ZUP1, ZYX

Gene list: Embryonic_brain
